microRNA set: RAB11FIP4
Species: Homo sapiens
Database: miEAA, miRTarBase mature

microRNAs (98):
hsa-miR-3116, hsa-let-7c-5p, hsa-miR-4287, hsa-miR-5010-5p, hsa-miR-6504-3p, hsa-miR-4487, hsa-miR-432-3p, hsa-let-7g-5p, hsa-miR-7151-3p, hsa-miR-4657, hsa-let-7b-5p, hsa-miR-4316, hsa-miR-4695-5p, hsa-let-7i-5p, hsa-miR-1294, hsa-miR-625-5p, hsa-miR-34a-5p, hsa-miR-490-5p, hsa-miR-3199, hsa-miR-1827, hsa-miR-4451, hsa-miR-6089, hsa-miR-449b-5p, hsa-miR-6888-3p, hsa-miR-1275,
hsa-miR-3148, hsa-let-7e-5p, hsa-miR-449a, hsa-miR-4458, hsa-miR-4491, hsa-miR-3190-3p, hsa-miR-504-3p, hsa-miR-365b-5p, hsa-miR-3157-5p, hsa-miR-7111-5p, hsa-miR-3612, hsa-miR-4745-3p, hsa-miR-431-5p, hsa-miR-196a-5p, hsa-miR-1206, hsa-miR-5008-5p, hsa-miR-449c-5p, hsa-miR-6853-3p, hsa-miR-194-3p, hsa-miR-6799-5p, hsa-miR-2682-5p, hsa-miR-3922-3p, hsa-miR-8052, hsa-miR-6807-5p, hsa-miR-204-5p,
hsa-miR-6825-5p, hsa-miR-4723-5p, hsa-miR-211-5p, hsa-miR-6889-5p, hsa-miR-4665-5p, hsa-let-7f-5p, hsa-let-7d-5p, hsa-miR-1245b-5p, hsa-miR-4438, hsa-miR-34c-5p, hsa-miR-1193, hsa-miR-3120-5p, hsa-miR-379-5p, hsa-miR-6735-3p, hsa-let-7a-5p, hsa-miR-6870-5p, hsa-miR-1266-3p, hsa-miR-6872-3p, hsa-miR-1538, hsa-miR-661, hsa-miR-365a-5p, hsa-miR-6833-5p, hsa-miR-4685-3p, hsa-miR-4525, hsa-miR-27b-5p,
hsa-miR-6831-5p, hsa-miR-3142, hsa-miR-3529-5p, hsa-miR-4326, hsa-miR-6124, hsa-miR-4500, hsa-miR-196b-5p, hsa-miR-208b-5p, hsa-miR-3176, hsa-miR-208a-5p, hsa-miR-6777-5p, hsa-miR-1292-5p, hsa-miR-526b-5p, hsa-miR-374a-3p, hsa-miR-98-5p, hsa-miR-4650-3p, hsa-miR-6832-3p, hsa-miR-34b-5p, hsa-miR-5698, hsa-miR-3927-3p, hsa-miR-552-5p, hsa-miR-619-5p, hsa-miR-650
